Disease: autosomal dominant hypocalcemia 1
Species: Xenopus laevis
Database: Alliance of Genome Resources disease annotations
Description: An autosomal dominant hypocalcemia disease that has material basis in heterozygous mutation in the calcium sensing receptor gene (CASR) on chromosome 3q21.
Identifier: DOID:0090107
Synonyms: familial hypocalcemia; hypercalciuric hypocalcemia; Hypercalciuric Hypocalcemia, Familial; HYPOC1; hypoparathyroidism, autosomal dominant
Parent terms: is a autosomal dominant hypocalcemia; is a hypoparathyroidism; is a Hypercalciuria
Evidence codes: IEA electronic annotation

Associated genes (1):
- casr.S (calcium-sensing receptor S homeolog): implicated via orthology, IEA based on CASR (Hsa)
